# cellular response to arsenic-containing substance

Organism: Candida albicans SC5314
Source: Gene Ontology annotations
Aspect: biological process
Evidence codes: IMP mutant phenotype

Any process that results in a change in state or activity of a cell (in terms of movement, secretion, enzyme production, gene expression, etc.) as a result of an arsenic stimulus from compounds containing arsenic, including arsenates, arsenites, and arsenides.

Genes annotated directly (1):
- PHO4 (phosphate-sensing transcription factor): acts upstream of or within, IMP PMID:25717325

Identifier: GO:0071243
Synonyms: cellular response to arsenic
Parent terms: is a response to arsenic-containing substance; is a cellular response to chemical stimulus
